# Kowarski Syndrome

Organism: Rattus norvegicus
Source: Rat Genome Database disease ontology annotations
Evidence codes: ISO sequence orthology

Genes annotated directly (1):
- Gh1 (growth hormone 1): ISO from CTD; ISO from OMIM; ISO from ClinVar PMID:25741868; 1 more

Identifier: DOID:9003177
Synonyms: BIODEFECTIVE GROWTH HORMONE; Nanism due to growth hormone qualitative anomaly; Pituitary dwarfism 4; Pituitary dwarfism with normal immunoreactive growth hormone; Pituitary Dwarfism With Normal Immunoreactive Growth Hormone And Low Somatomedin
Parent terms: is a isolated growth hormone deficiency; is a syndrome
